GO term: (S)-2-hydroxyglutarate dehydrogenase activity
Species: Mus musculus
Database: Gene Ontology annotations
Description: Catalysis of the reaction: (S)-2-hydroxyglutarate + acceptor = 2-oxoglutarate + reduced acceptor.
Identifier: GO:0047545
Parent terms: is a oxidoreductase activity, acting on CH-OH group of donors
Aspect: molecular function
Evidence codes: IBA biological aspect of ancestor; IDA direct assay; IEA electronic annotation; ISO sequence orthology; ISS sequence or structural similarity

Genes annotated directly (2):
- Mdh1 (malate dehydrogenase 1, NAD (soluble)): enables, IEA
- L2hgdh (L-2-hydroxyglutarate dehydrogenase): enables, IDA (part of biosynthetic process; occurs in mitochondrial inner membrane) PMID:27510037; IEA; ISS; IBA; 2 more
